Organism: Rattus norvegicus
Source: miEAA, GO Annotations indirect mature

microRNAs (4):
- rno-miR-16-5p
- rno-miR-15b-5p
- rno-miR-1-3p
- rno-miR-34a-5p

microRNA set: cochlear nucleus development (GO:0021747)
